# LAMA3

Organism: Homo sapiens
Source: Harmonizome dataset Pathway Commons Protein-Protein Interactions
Set type: interacting protein
Association: protein-protein associations from low-throughput or high-throughput protein-protein interaction data
Measurement: association by data aggregation

laminin, alpha 3. The protein encoded by this gene belongs to the laminin family of secreted molecules. Laminins are heterotrimeric molecules that consist of alpha, beta, and gamma subunits that assemble through a coiled-coil domain. Laminins are essential for formation and function of the basement membrane and have additional functions in regulating cell migration and mechanical signal transduction. This gene encodes an alpha subunit and is responsive to several epithelial-mesenchymal regulators including keratinocyte growth factor, epidermal growth factor and insulin-like growth factor. Mutations in this gene have been identified as the cause of Herlitz type junctional epidermolysis bullosa and laryngoonychocutaneous syndrome. Alternative splicing and alternative promoter usage result in multiple transcript variants. [provided by RefSeq, Dec 2014] (NCBI Entrez Gene Database, 3909)

Genes (40):
- ACACA (acetyl-CoA carboxylase alpha)
- APC (APC regulator of Wnt signaling pathway)
- ARHGAP29 (Rho GTPase activating protein 29)
- BMP1 (bone morphogenetic protein 1)
- CACNA1C (calcium voltage-gated channel subunit alpha1 C)
- CHCHD2 (coiled-coil-helix-coiled-coil-helix domain containing 2)
- CMYA5 (cardiomyopathy associated 5)
- DIAPH3 (diaphanous related formin 3)
- DYNC1H1 (dynein cytoplasmic 1 heavy chain 1)
- ELL3 (elongation factor for RNA polymerase II 3)
- FYN (FYN proto-oncogene, Src family tyrosine kinase)
- H2AC21 (H2A clustered histone 21)
- H2BC7 (H2B clustered histone 7)
- HDAC2 (histone deacetylase 2)
- HSPA1L (heat shock protein family A (Hsp70) member 1 like)
- HSPA5 (heat shock protein family A (Hsp70) member 5)
- HSPD1 (heat shock protein family D (Hsp60) member 1)
- KPNA2 (karyopherin subunit alpha 2)
- KPNA3 (karyopherin subunit alpha 3)
- LAMB3 (laminin subunit beta 3)
- MCF2L2 (MCF.2 cell line derived transforming sequence-like 2)
- MMP12 (matrix metallopeptidase 12)
- MMP13 (matrix metallopeptidase 13)
- MMP14 (matrix metallopeptidase 14)
- MMP19 (matrix metallopeptidase 19)
- MMP2 (matrix metallopeptidase 2)
- MMP20 (matrix metallopeptidase 20)
- MMP3 (matrix metallopeptidase 3)
- MMP7 (matrix metallopeptidase 7)
- NAT10 (N-acetyltransferase 10)
- PLAT (plasminogen activator, tissue type)
- PLG (plasminogen)
- SDC2 (syndecan 2)
- SIRT1 (sirtuin 1)
- SLC35E1 (solute carrier family 35 member E1)
- SYNCRIP (synaptotagmin binding cytoplasmic RNA interacting protein)
- TUBG1 (tubulin gamma 1)
- USP9Y (ubiquitin specific peptidase 9 Y-linked)
- WRN (WRN RecQ like helicase)
- YBX1 (Y-box binding protein 1)

Link: http://www.ncbi.nlm.nih.gov/gene/3909
